# REACTOME_PD_L1_CD274_GLYCOSYLATION_AND_TRANSLOCATION_TO_PLASMA_MEMBRANE

Organism: Homo sapiens
Source: MSigDB 2026.2.Hs, Reactome pathways

PD-L1(CD274) glycosylation and translocation to plasma membrane

Members (21):
- B3GNT3 (UDP-GlcNAc:betaGal beta-1,3-N-acetylglucosaminyltransferase 3)
- CD274 (CD274 molecule)
- DAD1 (defender against cell death 1)
- DDOST (dolichyl-diphosphooligosaccharide--protein glycosyltransferase non-catalytic subunit)
- JAK1 (Janus kinase 1)
- MAGT1 (magnesium transporter 1)
- MIB2 (MIB E3 ubiquitin protein ligase 2)
- OST4 (oligosaccharyltransferase complex subunit 4, non-catalytic)
- OSTC (oligosaccharyltransferase complex non-catalytic subunit)
- PDCD1 (programmed cell death 1)
- PDCD1LG2 (programmed cell death 1 ligand 2)
- RPN1 (ribophorin I)
- RPN2 (ribophorin II)
- RPS27A (ribosomal protein S27a)
- STT3A (STT3 oligosaccharyltransferase complex catalytic subunit A)
- STT3B (STT3 oligosaccharyltransferase complex catalytic subunit B)
- TMEM258 (transmembrane protein 258)
- TUSC3 (tumor suppressor candidate 3)
- UBA52 (ubiquitin A-52 residue ribosomal protein fusion product 1)
- UBB (ubiquitin B)
- UBC (ubiquitin C)

Exact source: R-HSA-9931295
